GO term: regulation of neural crest cell fate specification
Species: Danio rerio
Database: Gene Ontology annotations
Description: Any process that modulates the frequency, rate or extent of neural crest cell fate specification.
Identifier: GO:1905295
Parent terms: is a regulation of cell fate specification; is a regulation of neural crest formation; is a regulation of neural crest cell differentiation
Regulates: regulates neural crest cell fate specification
Aspect: biological process
Evidence codes: IMP mutant phenotype

Genes annotated directly (1):
- rnf2 (ring finger protein 2): acts upstream of or within, IMP PMID:36117635
